Organism: Homo sapiens
Source: GenCC gene-disease validity submissions

Genes (1):
- CFAP44 (cilia and flagella associated protein 44): moderate (autosomal recessive, Ambry Genetics)

Disease: spermatogenic failure 20
Identifier: MONDO:0054724
